NEURODEVELOPMENTAL DISORDER WITH DYSMORPHIC FACIES AND ISCHIOPUBIC HYPOPLASIA
Rattus norvegicus, Rat Genome Database disease ontology annotations

This disease is an autosomal recessive disorder characterized by dysmorphic facies, ischiopubic hypoplasia, and moderate to severe global developmental delay. Affected individuals show episodic regression during periods of stress, including seizures or infection. Brain imaging shows diminished white matter volume, enlarged ventricles, and thin corpus callosum.

Identifier: DOID:9005238
Synonyms: NEDFIH
Parent terms: is a bone development disease; is a Facies; is a Neurodevelopmental Disorders
Evidence codes: ISO sequence orthology

Genes annotated directly (1):
- Nae1 (NEDD8 activating enzyme E1 subunit 1): ISO from OMIM; ISO from ClinVar PMID:25741868
